DMXL2 (Homo sapiens): relations recorded in MSigDB transcription factor motif sets

DMXL2 has its expression controlled by AHR; MAFG; NFIL3; NRF1; PAX8; STAT1; TCF3.